Organism: Homo sapiens
Source: Harmonizome dataset GeneRIF Biological Term Annotations
Set type: biological term
Association: gene-biological term associations from literature-supported statements describing functions of genes
Measurement: association by literature curation

Genes (386):
KITLG, PECAM1, UTS2, GPER1, RIC3, ANGPT1, RASA1, KLK5, LGR4, FTO, NR2F2, HFE, IL10, NOBOX, RNF43, FPR2, GUCY1B1, SMARCA4, MIR103A1, NR5A1, CDH1, NPPB, RBP4, FABP4, ADRB2,
RARRES2, FAR1, FSHR, HTR4, SLC5A3, SREBF1, CD44, CALB2, CD36, SUOX, GDF9, AGTR1, CD1A, ELAVL1, PAX2, LHFPL1, HP, KLK7, HNF1B, ZFPM2, KISS1, GATA4, HHEX, IL13, BCL2,
RAB5B, GPR3, GYS2, TGFBR3, ICAM1, BRCA1, SAA1, CYP11A1, VDR, TP53, CAPN10, TCF7L2, SLC22A2, TIMP2, EDN1, MAGEC1, IL6ST, PON1, CAPN5, ADIPOR2, CHRM1, ITGB2, PTX3, PROK1, TNFRSF1B,
ANGPT2, PADI4, PLIN3, CYP1A1, COL10A1, SCN4A, ALDH1A1, INHBB, IGFBP1, FAAH, UGT1A, HSD11B1, PPARG, LINC00273, E2F1, FOXO1, HMGCR, PLAT, NAMPT, GNB3, POMC, CDKN2A, DPP3, APOA1, KLC3,
F5, HAMP, GNAQ, IDE, PYY, FEM1A, REN, TEK, HTR2B, APOA4, XDH, TOR2A, KRAS, AREG, MME, GHSR, ATM, FBN3, LEPQTL1, KCNQ1, NUCB2, IL1RN, ADM, DICER1, GH1,
NANOG, CDCP1, GPX3, ITLN1, LGALS3, RPL10, APP, MEP1A, SMAD4, CA9, CD4, AKR1C3, ANXA4, PAEP, BOLL, LEPR, SRD5A1, AR, NR3C1, CSNK2A1, KCNJ11, DENND1A, PKM, KIT, LIN28A,
COMT, NTF4, INSR, HSPB1, F2, PTH, TIMP1, MIR21, SERPINA12, FOXO3, ISG15, F13A1, SERPINE1, BMP15, IL13RA2, OGFR, AMH, ENPP1, LHB, STS, EPHX1, L1CAM, BMP6, MIF, PLIN1,
SIRT6, INS, HTRA2, VCAM1, SULT2A1, MAS1, RUNX2, EPB41, ADRA2B, XYLT2, BSG, SLC2A4, TGFB1, TXNIP, APOE, SCGB1D4, LIPE, PLA2G7, MSX2, SLC16A7, IL15, CPB2, AQP7, MGAT5, IL18,
AMHR2, CDH2, NR1H3, MVK, AHSG, NFIC, CD24, APLN, CTCFL, EDN2, ANGPTL6, TKTL1, AQP9, SHBG, CDKAL1, PLAUR, PIK3R1, SLCO1B3, ACE, SORBS1, MMP2, IRS1, MIR196B, KCNH2, CCK,
MSTN, HSD11B2, GNRHR, DRD2, ATP7B, LIPG, FOXL2, CTNNB1, GATA6, GNRH1, PEPD, MMP26, USP36, CHI3L1, SLC26A2, MTNR1A, MIR27B, CYP3A7, INHBA, ABCF2, SIRT1, CD28, PRND, WT1, RETN,
PTGS2, SLC22A16, GSK3B, LEP, RLN1, ZG16B, RSPO1, CXCR4, CYP17A1, HTR1A, KLK3, CCN1, VEGFA, ESR2, CSNK2B, ESR1, ANXA5, SRD5A2, CYP1B1, AKT1, P2RY12, GNRH2, IGF2, MIR320A, CLDN18,
FLT1, TGFB2, EREG, ITGAM, HSD3B1, NTRK2, INSL3, IL1B, IL1A, CDX2, ZFP42, SLC22A1, CYP19A1, RAPGEF3, TNF, SRA1, FST, UCP2, ACVR2B, CASP8, HBA1, CD40LG, MSX1, EGFR, KAT7,
LHCGR, HSD17B2, SLC16A4, HSD17B6, AGT, MTHFR, PPARGC1A, C1QTNF3, C3, OXTR, DDX4, NTRK1, SERPINF1, FEM1B, GDPD1, APOC1, SLC16A1, HSD17B1, TBC1D4, INHA, MC4R, FGFR2, IGFBP3, HTR1B, ADIPOQ,
ADAMTS1, SLC30A8, IL6, BCHE, LCN2, BRCA2, RAB43, H6PD, IRS2, ADIPOR1, CD34, FIGLA, IGF1, ACVR1B, GHRL, TRIB3, PRKAA1, GJA4, ACVR1, CHIT1, CYP21A2, TGFA, PDPN, ENG, FGF21,
DAZL, IL1R1, CBX7, IAPP, MIR93, SOX2, MIR155, YAP1, ACE2, AKT2, AFM, DMBT1, ST3GAL4, ACVR2A, POU6F1, NR0B1, RGCC, PRKAA2, LPIN1, MMP9, RHOB, MTNR1B, SOS1, MDK, PRKAR2B,
GNAS, HOXA10, TTYH2, TM4SF4, SGTA, CYP11B1, STAB1, SLCO1B1, ABCA1, FASLG, CRP

Set: ovary
Female reproductive organ. (Experimental Factor Ontology, EFO_0000973)
